Organism: Mus musculus
Source: miEAA, miRTarBase mature

microRNAs (1):
- mmu-miR-425-5p

microRNA set: Mat2b
